# rhodopsin mediated signaling pathway

Organism: Mus musculus
Source: miEAA, miRPathDB GO Biological process mature

microRNAs (9):
mmu-miR-1191b-3p, mmu-miR-1224-5p, mmu-miR-130a-3p, mmu-miR-130b-3p, mmu-miR-301a-3p, mmu-miR-3079-5p, mmu-miR-34b-3p, mmu-miR-466f-5p, mmu-miR-7650-3p
